positive regulation of mesenchymal to epithelial transition involved in metanephros morphogenesis (GO:0072108)
Mus musculus, miEAA, GO Annotations mature

microRNAs (1):
mmu-let-7e-5p
